Transcription factor: ZNF107 (zinc finger protein 107)
Species: Homo sapiens
Database: ChEA3 tissue library, all tissues
Content: genes co-expressed with the factor in samples of this tissue

Co-expressed genes (300):
PCBD2, LSM6P2, NFRKB, AC112497.1, C9orf72, CIAPIN1P, TUT4, LMO1, RP11-159H10.1, OBSCN-AS1, C1QTNF7, CAPS2, TEX261, UTP14C, RP11-673D15.7, CCDC144NL, AC073415.2, GLYATL1P2, RP11-10L12.1, BICD2, TMEM256P2, TVP23CP1, ZNF726, LDB2, RPS23P10,
AMOTL2, NUDT3, TRPV4, PSMD10P1, ZNF844, RP13-210D15.8, SOX14, DSCAM, TMEM47, RP11-589M4.4, MMS22L, RP11-119F7.3, HTR1DP1, ICE2, USP4, RBMXL1, ARID2, ZNF567, STYX, ATP11C, EXOSC1, ZGRF1, RP5-1022E24.6, SETD2, CHRFAM7A,
HSPA12A, PIK3C2A, AC013399.3, CEP57L1, RP11-268I9.1, YWHAQP6, VN1R81P, SLC8A1, TIA1, PIWIL4, TRIM5, FERP1, ERLEC1P1, PRKAA2, PTBP2, FAM111B, RP11-174O3.3, RPL9P29, R3HDML, AC007000.10, HERPUD1, SOX4, RP11-168A11.4, GRPEL2, GDPD5,
RP11-74M13.4, NAA16, SPIN3, RNF138, CHEK1, HSPA8P15, CREBL2, HYLS1, TOPBP1, TMPO, LAGE3P1, ZNF304, BCLAF1, AL358113.1, DDX5, PCNX4, PITPNM1, ZNF92, AP4S1, GHRHR, TBC1D27P, ZNG1A, SLC25A40, TASOR, KBTBD8,
ATP8A2P3, PTPRG, RP11-46I8.1, ZSCAN20, LRRC37A15P, CBX5, RNF4, EIF2AK2, ZNF280C, RAD18, RPL21P136, MTF2, ZNF32, RP11-4K3__A.3, DCUN1D4, TBL1XR1, C12orf43, IL1RAPL1, CREB5, CCDC77, BRD3, PSIP1, MAP4K5, CA5BP1, XRCC2,
LBR, CTSLP2, ATF7IP, ZNF551, NT5C2, RP11-147L13.7, PRKD1, BRCA2, KRR1, HELLS, KIFBP, PIAS2, ADGRE4P, RP11-697E2.10, ZNF251, SLC30A6, ZNF227, PPP6R3, RP11-927P21.8, GALNT7, LEF1, CEP95, GMPS, AQR, AC073052.1,
ZNF780B, ACVR2A, CHD1, RPS3AP53, SUCLG2P4, LDHB, SRSF10, ZNF566, PSPH, SRSF3, SCRT2, RBMX, VN1R82P, ZNF124, TMEM41B, HMGCS1, G3BP1, BARD1, EP400, RP11-231N9.1, GRIK2, IGSF5, ZNF675, STARD7, RAVER2,
POGZ, TRIM38, RP11-618P13.1, RP11-157L3.11, NUP50, RBM4B, TULP1, ZNF432, ALS2, KRAS, SOCS4, PRMT3, FBXW2, HCCS, PSMA3, RFC3, HDX, MRPL42, PCM1, AASDH, ZNF682, MARF1, PRDM2, ZNF724, SCAF11,
HMG20A, TERF1P2, POLR2D, SRSF6, FUBP1, RP11-5A11.1, PHF3, RP11-674E16.1, RP5-967N21.7, ZNF714, HLA-L, ABCA5, KIAA0825, TFAM, MPHOSPH9, SRSF2, U47924.6, ATAD5, PHIP, GEN1, CC2D2A, RP11-78F17.3, CECR7, AC002429.5, SRSF1,
AC074367.1, SUV39H2, G2E3, LDAH, ORC2, PPP2R5E, IARS1, CCDC14, EIF4E, BMS1P1, CHRNA7, PPAT, RUBCNL, RP11-201O14.1, CCNJ, RPS20P21, DPPA4, RP11-366I13.3, TERF1, RP11-313J2.1, TFDP2, NEMP1, IDH1, DHX29, ANGEL2,
NIBAN3, POLA1, RP11-368M16.6, ZDHHC17, PAX5, MAD2L1, LZIC, RPL32P33, KDM2B, ZNF525, SSB, AZIN1, KLF12, CTD-2561J22.2, LLPH, SYNCRIP, AASS, ZNF410, CCDC38, ZNF776, CPSF6, ZNF608, BLOC1S2, ARHGEF9, EEF1B2P3,
KNTC1, SIRT1, BRAFP1, HNRNPA2B1, ARHGAP11B, EPC1, USP37, HLA-DOB, SENP6, PLEKHA8, WDR36, RANBP17, SLC38A1, CLEC17A, CASP2, PPP4R3A, ZNF146, HNRNPA1P17, RIF1, NAE1, AC093826.1, L3MBTL3, IL15, SMAD2, CHEK2
